# GO0009966 regulation of signal transduction

Organism: Homo sapiens
Source: miEAA, miRWalk GO mature

microRNAs (36):
hsa-let-7e-5p, hsa-miR-1-3p, hsa-miR-106a-5p, hsa-miR-122-5p, hsa-miR-1224-5p, hsa-miR-124-3p, hsa-miR-125a-3p, hsa-miR-1260b, hsa-miR-132-5p, hsa-miR-141-3p, hsa-miR-155-5p, hsa-miR-15a-5p, hsa-miR-16-5p, hsa-miR-17-5p, hsa-miR-186-5p, hsa-miR-1914-5p, hsa-miR-194-5p, hsa-miR-20a-5p, hsa-miR-210-3p, hsa-miR-222-3p, hsa-miR-26b-5p, hsa-miR-27a-3p, hsa-miR-30c-5p, hsa-miR-320a-3p, hsa-miR-331-3p,
hsa-miR-335-5p, hsa-miR-34a-5p, hsa-miR-362-3p, hsa-miR-375-3p, hsa-miR-421, hsa-miR-423-5p, hsa-miR-615-3p, hsa-miR-7-5p, hsa-miR-769-5p, hsa-miR-93-3p, hsa-miR-96-5p
